Structure: upper eyelid epithelium
Species: Mus musculus
Database: Alliance of Genome Resources curated wild-type expression
Identifier: EMAPA:17835
Parent terms: is a eyelid epithelium; part of upper eyelid
Aspect: anatomical structure

Genes expressed here (8):
- Lrrtm1 (leucine rich repeat transmembrane neuronal 1): (TS23, RNA in situ) PMID:21267068
- Nr3c1 (nuclear receptor subfamily 3, group C, member 1): (TS23, immunohistochemistry); (TS22, immunohistochemistry)
- Ptch1 (patched 1): (TS23, RNA in situ) PMID:34353359
- Lgr4 (leucine-rich repeat-containing G protein-coupled receptor 4): (TS22, knock-in reporter) PMID:18487371
- Fgfr2 (fibroblast growth factor receptor 2): (TS23, RNA in situ) PMID:19389375; (TS22, RNA in situ) PMID:19389375
- Pdgfa (platelet derived growth factor, alpha): (TS22, RNA in situ) PMID:1451656
- Shh (sonic hedgehog signaling molecule): (TS23, RNA in situ) PMID:34353359
- Osr2 (odd-skipped related 2): (TS21, knock-in reporter) PMID:19389375; (TS21, RNA in situ) PMID:19389375
